Organism: Drosophila melanogaster
Source: Gene Ontology annotations
Aspect: molecular function
Evidence codes: IEA electronic annotation; ISS sequence or structural similarity

Genes annotated directly (1):
- Parp16 (Poly(ADP-ribose) polymerase 16): enables, ISS; IEA

GO term: NAD+-protein-lysine ADP-ribosyltransferase activity
Catalysis of the reaction: L-lysyl-[protein] + NAD+ = H+ + N(6)-(ADP-D-ribosyl)-L-lysyl-[protein] + nicotinamide.
Identifier: GO:0140804
Parent terms: is a NAD+-protein mono-ADP-ribosyltransferase activity
